GO term: protein localization to cell junction
Species: Danio rerio
Database: Gene Ontology annotations
Description: A process in which a protein is transported to, or maintained in, a location within a cell junction.
Identifier: GO:1902414
Synonyms: protein localisation in cell junction; protein localisation to cell junction; protein localization in cell junction
Parent terms: is a intracellular protein localization
Child terms with annotated genes: protein localization to synapse (20); protein localization to cell-cell junction (7)
Aspect: biological process
Evidence codes: IBA biological aspect of ancestor; IMP mutant phenotype

Genes annotated directly (2):
- nectin1b (nectin cell adhesion molecule 1b): involved in, IBA
- pard3ab (par-3 family cell polarity regulator alpha, b): acts upstream of or within, IMP PMID:28790366

Further genes annotated to more specific terms (27):
- arhgef7b (Rho guanine nucleotide exchange factor 7b)
- bsnb (bassoon (presynaptic cytomatrix protein) b)
- dlg1a (discs large MAGUK scaffold protein 1a)
- dlg1b (discs large MAGUK scaffold protein 1b)
- dlg2 (discs large MAGUK scaffold protein 2)
- dlg4b (discs large MAGUK scaffold protein 4b)
- erbin (erbb2 interacting protein)
- grip1 (glutamate receptor interacting protein 1)
- lrrc7 (leucine rich repeat containing 7)
- mpp7a (MAGUK p55 scaffold protein 7a)
- neto1l (neuropilin (NRP) and tolloid (TLL)-like 1, like)
- neto2a (neuropilin (NRP) and tolloid (TLL)-like 2a)
- neto2b (neuropilin (NRP) and tolloid (TLL)-like 2b)
- nrxn1a (neurexin 1a)
- nrxn1b (neurexin 1b)
- nrxn3a (neurexin 3a)
- nrxn3b (neurexin 3b)
- pclob (piccolo presynaptic cytomatrix protein b)
- rab11a (RAB11a, member RAS oncogene family)
- scrib (scribble planar cell polarity protein)
- si:cabz01074946.1 (si:cabz01074946.1)
- si:ch1073-220m6.1 (si:ch1073-220m6.1)
- si:dkey-11f4.20 (si:dkey-11f4.20)
- stau2 (staufen double-stranded RNA binding protein 2)
- tjp1b (tight junction protein 1b)
- tjp2a (tight junction protein 2a (zona occludens 2))
- tjp3 (tight junction protein 3)
